GO term: CMP-N-acetylneuraminate transmembrane transport
Species: Macaca mulatta
Database: Gene Ontology annotations
Description: The directed movement of CMP-N-acetylneuraminate into, out of or within a cell, or between cells, by means of some agent such as a transporter or pore.
Identifier: GO:0015782
Parent terms: is a pyrimidine nucleotide-sugar transmembrane transport
Aspect: biological process
Evidence codes: IBA biological aspect of ancestor; IEA electronic annotation

Genes annotated directly (1):
- SLC35A1 (solute carrier family 35 member A1): involved in, IEA; IBA
